# abnormal cellular hemoglobin content

Organism: Mus musculus (genes given as human orthologs)
Source: Harmonizome dataset MPO Gene-Phenotype Associations
Set type: phenotype
Association: gene-phenotype associations from phenotyping studies of knockout mice
Measurement: association by various assays depending on phenotype

anomaly in the mean of the red blood cell hemoglobin concentration (RBC CH) histogram, which represents the distribution of red blood cells by the amount of hemoglobin present in each individual cell independent of cell volume (Mammalian Phenotype Ontology, MP_0008954)

Genes (11):
ANK1 EPB41 JAK1 KEL PDE6B SLC11A2 SLC25A37 SPTA1 SPTB TFR2 TMEM14C

Link: http://www.informatics.jax.org/searches/Phat.cgi?id=MP:0008954
